Organism: Homo sapiens
Source: DSigDB
Evidence: text mining of abstracts

Genes named with it (9):
- ARCN1 (archain 1 coat protein complex I subunit delta): PMID 21086017, 23547660, 20446856, 21530213, 20620037, 20541381
- DDR2 (discoidin domain receptor tyrosine kinase 2): PMID 20496830, 24247039, 21761958, 23131938, 20496301, 21225021
- DNAI1 (dynein axonemal intermediate chain 1): PMID 24974107, 21799028, 20865575, 23219347, 21807250, 21714776
- FEV (FEV transcription factor, ETS family member): PMID 23040833, 21636120, 22432932, 20659577, 23031496, 22458939
- LAMA1 (laminin subunit alpha 1): PMID 24350939, 23990727, 23075544, 23651244, 23118536, 24004659
- OPTN (optineurin): PMID 19926736, 22003289, 24784973, 21352583, 23142559, 24522860
- SGCD (sarcoglycan delta): PMID 24638561, 24638564, 24638286, 24638562, 24638559, 24638569
- TLX1NB (TLX1 neighbor): PMID 23031496, 20714373, 24438744, 23219347, 20303247, 22383666
- TNF (tumor necrosis factor): PMID 20362689, 21761958, 24784973, 21352583, 24587893

Compound: Tiotropium
